GO term: tRNA threonylcarbamoyladenosine modification
Species: Macaca mulatta
Database: Gene Ontology annotations
Description: The attachment of a carbonyl group and a threonine to the amino group of the adenine residue immediately 3' of the anticodon, in tRNAs that decode ANN codons (where N is any base).
Identifier: GO:0002949
Synonyms: t6A biosynthesis; t6A biosynthetic process; t6A tRNA modification; threonylcarbamoyladenosine anabolism; threonylcarbamoyladenosine biosynthesis; threonylcarbamoyladenosine biosynthetic process
Parent terms: is a tRNA modification
Aspect: biological process
Evidence codes: IBA biological aspect of ancestor; IEA electronic annotation

Genes annotated directly (5):
- OSGEP (O-sialoglycoprotein endopeptidase): involved in, IEA
- YRDC (yrdC N6-threonylcarbamoyltransferase domain containing): involved in, IBA; IEA
- TPRKB (TP53RK binding protein): involved in, IBA; IEA
- GON7 (GON7 subunit of KEOPS complex): involved in, IEA
- OSGEPL1 (O-sialoglycoprotein endopeptidase like 1): involved in, IEA
